Organism: Homo sapiens
Source: ChEA3 tissue library, lung
Content: genes co-expressed with the factor in samples of this tissue

Co-expressed genes (300):
PSMD7P1, RPL5P20, AP000797.2, RP11-368M16.6, AC006509.4, RPL23P4, RPS20P22, CTA-246H3.11, IGBP1P1, RND3, RPL5P7, OR13I1P, SNRPGP2, DNAJC14, TPGS1, AC083873.4, RP4-613B23.5, TYW1B, CYP2U1, LMBR1L, LRRC37A9P, TULP3, RP11-392P7.1, BPHL, RP11-113C12.2,
MTFMT, SRP19, ARG2, STAG3L3, CBR4, DDX42, SLC35E4, CSTL1, BAZ2A, CARHSP1, COLEC10, ETFBKMT, RP11-401L13.4, CIB2, UBXN1, POLN, PALM2AKAP2, SIGLEC11, BMS1P11, HSPA2, CTD-3105H18.18, RPL5P23, CFAP74, CAMK2D, MGARP,
TAF1L, DPY19L1P1, PMCHL1, NPY6RP, H3P16, LRRC74B, C1orf54, RPSAP36, REX1BD, HSPA8P7, NECAB1, DLEU1, ATP5F1AP2, ZNF37A, VPS37B, ZNF233, RPL24P4, FAM86C2P, ATG10, RP11-124D2.7, CGA, MTCO1P15, CRYZL1, PMFBP1, ACER3,
KLHL36, ACP7, LACTB, RASGEF1A, PTPN14, FHIP2B, CREB3L1, TCEA3, CTC-398G3.2, NEK9, ITGA10, SLC35D4, DUSP19, BAX, EME1, MIDEAS, SERPINB10, CBLL1, NSMCE2, NAPB, RMP64, ZNF829, ZNF286B, NDE1, LIX1,
MPPE1, CAPN7, NIM1K, TSHZ1, PDE6B, ARHGAP1, SLC22A20P, DZIP1, NSG1, SYTL2, OSBPL1A, EYA3, AC090498.1, MSANTD1, NDC80, SAT2, NICOL1, KIF3A, UBE2R2, DFFA, NAA16, LYSMD4, C1orf50, POMZP3, ZNF12,
DFFB, SNRPA1, SLC2A14, SLC5A2, LY6G5B, SPATC1L, ZNF620, DHRS4L2, DCAF11, FAM219A, FBXW8, CHID1, TMEM213, AP4M1, ZNF626, SFXN4, SFXN2, CCPG1, NFS1, ADSS2, WDR55, EIF2S2P4, ZIM3, ATXN7L1, VAPB,
EGFL8, RGS11, SPRED3, SV2A, MTBP, GUF1, AC007192.4, PLA2G4C, CLVS1, CYB5R3, SPOP, KLHL6, SIM1, RP11-111H13.1, GLTP, KLHL34, HTR1D, MTCO1P2, FXN, ZNF551, DDTL, RP9, USP42, RPL7P23, SGSM1,
PSME3IP1, CYP27C1, CCDC74BP1, ZNF449, RBM28, TIGAR, PPP5D1P, EMSY, SLC9B1, DET1, RBBP5, EBF1, PDP2, IPO5P1, GLE1, HOXC6, APPL2, SIGLEC14, TTC16, RP11-548H18.2, RP11-44F14.1, WFDC1, SLX1B, ZC3H12D, MRPL30,
ZKSCAN1, PTN, POLM, GSTM5, SUGP2, ZNF234, ZNF587, SPAG4, COG7, SARNP, SCN2B, NAPEPLD, CCNL2, ADAMTS5, IRAK4, MAGEH1, CEP63, PGAM1, LARP6, BEND6, USP27X, URGCP, RP11-266L9.1, GPN2, DHX36,
CARM1LP, HLX, COL9A1, PARP6, PM20D2, AHI1, CEP19, BEAN1, BPTF, CA5B, PCBP3, METTL8, AC091493.1, CROCCP3, KCTD21, SASH1, ERG28, M1AP, RP11-234A1.1, CRY2, TSR3, LATS2, ZNF439, CAP2, LMTK2,
RP11-411B6.6, P2RX7, RAB3D, U2AF1, PHC1, TLR3, PCNX4, RASGRP4, HHEX, ZNF552, GRIPAP1, MINDY2, FTLP6, GLCCI1, SIX1, OCEL1, SDHAP1, KPNA6, LRR1, ZNF528, CTDSPL2, TRIM69, SCN11A, PLXDC1, LSM12,
COX7C, PLEKHA1, FBXL20, GLI3, KLF9, CRTC3, OTUD4, LRRC37B, CHP1, FBXW2, CDIPT, BASP1, SAXO4, IRF3, MPHOSPH8, TREH, ADAMTS8, SPIN1, VGLL4, HMBOX1, APBB2, CES2, SREK1, GTPBP8, PLAGL1

Transcription factor: PHF21A (PHD finger protein 21A)
